Gene list: MP_ISCHURIA
Species: Mus musculus
Database: MSigDB 2026.2.Mm, Mammalian Phenotype Ontology
Description: upon urination, some urine is retained in the bladder instead of being excreted
Exact source: MP:0003622

Members (6):
Mocs2 Naglu Id2 Myh11 Hgsnat Neu1
